Organism: Rattus norvegicus
Source: Rat Genome Database disease ontology annotations
Evidence codes: IEP expression pattern; ISO sequence orthology; ISS sequence or structural similarity

Genes annotated directly (5):
- Arsg (arylsulfatase G): ISS from MouseDO
- Gusb (glucuronidase, beta): disease progression, IEP PMID:2879381
- Hgsnat (heparan-alpha-glucosaminide N-acetyltransferase): ISO from ClinVar PMID:18024218
- Hyal1 (hyaluronidase 1): ISO PMID:10339581
- Naglu (N-acetyl-alpha-glucosaminidase): ISO from ClinVar PMID:10094189

Further genes annotated to more specific terms (22):
- Pitx1 (paired-like homeodomain 1)
- Pak3 (p21 (RAC1) activated kinase 3)
- Arsb (arylsulfatase B)
- Adamts5 (ADAM metallopeptidase with thrombospondin type 1 motif, 5)
- Idua (alpha-L-iduronidase)
- Tnfsf11 (TNF superfamily member 11)
- Acan (aggrecan)
- Sgsh (N-sulfoglucosamine sulfohydrolase)
- Coasy (Coenzyme A synthase)
- Gnptab (N-acetylglucosamine-1-phosphate transferase subunits alpha and beta)
- Trpv4 (transient receptor potential cation channel, subfamily V, member 4)
- Gns (glucosamine (N-acetyl)-6-sulfatase)
- Ids (iduronate 2-sulfatase)
- Arsb<MPR>
- Vps33a (VPS33A core subunit of CORVET and HOPS complexes)
- Glb1 (galactosidase, beta 1)
- Col27a1 (collagen type XXVII alpha 1 chain)
- Mok (MOK protein kinase)
- Ccl11 (C-C motif chemokine ligand 11)
- Arsk (arylsulfatase family, member K)
- Tnf (tumor necrosis factor)
- Galns (galactosamine (N-acetyl)-6-sulfatase)

Disease: mucopolysaccharidosis
A lysosomal storage disease that involves the accumulation of glycosaminoglycans in the tissues and their excretion in the urine.
Identifier: DOID:12798
Synonyms: mucopolysaccharidoses
Parent terms: is a carbohydrate metabolic disorder; is a mucinoses; is a lysosomal storage disease
Child terms with annotated genes: mucopolysaccharidosis IX (1); mucopolysaccharidosis X (1); mucopolysaccharidosis II (2); mucopolysaccharidosis VI (6); mucopolysaccharidosis III (8); mucopolysaccharidosis I (10); mucopolysaccharidosis type VII (1); mucopolysaccharidosis IV (3); Mucopolysaccharidosis-Plus Syndrome (1)
